Organism: Homo sapiens
Source: miEAA, NPInter mature

microRNAs (13):
hsa-miR-520b-3p, hsa-miR-302b-3p, hsa-miR-372-3p, hsa-miR-302a-3p, hsa-miR-302e, hsa-miR-520e-3p, hsa-miR-520d-5p, hsa-miR-613, hsa-miR-409-5p, hsa-miR-373-3p, hsa-miR-520c-3p, hsa-miR-520a-5p, hsa-miR-302d-3p

microRNA set: NONHSAG021731
